Organism: Homo sapiens
Source: Enrichr library DisGeNET
Set type: genes associated with a disease
Resource: https://www.disgenet.org

Genes (204):
CDH1, RAG1, NR3C1, DPYSL4, TREM1, DPYSL5, KRT19, RPL36A, KRAS, FGF23, CCR7, BCOR, TGFB1, CNTN2, PTPN22, MAP3K8, MTOR, TLR3, CD28, SPINT2, LMO2, RBM45, ATXN1, CD70, MB,
PIK3CD, ERBB2, PIK3CA, CLEC14A, NTN1, CCND1, AHI1, NUDT11, JAK2, ST14, KLRK1, MYD88, IRS1, MIR22, PLAAT4, FOXN1, CALCA, ESR1, PBRM1, IL1B, CDKN2A, DES, MTA1, HLA-DPB1, CRMP1,
IL2RA, MIR19B1, ZNRD2, TLR9, MGMT, GAPDH, STAT5A, KLRC4-KLRK1, BRAF, CD1A, S100A9, RUNX3, CXCL13, TNFRSF4, EGFR, WDR11, CYLD, IL17A, TNFSF4, ROBO3, MYOG, TNS4, RYR1, HLA-C, IL2,
ERRFI1, MICB, LY75, AKT1, LTA, HPP1, CDK2, ERVW-1, BCL2, ERG, MICA, UVRAG, CTLA4, TTN, DCTN6, TAM, LCK, GSK3B, IFNG, MT-CO2, AIRE, HMGN1, CDKN2D, HMGB1, ZBTB7A,
RPE65, GMFB, PIK3CG, HLA-A, STK24, CD247, MPST, ATM, CAV3, CSF1R, THY1, IRS2, TP63, CHRNA1, TMED7-TICAM2, MAPK3, IGF1, PTEN, AQP4, AR, PTPRC, TEC, VNN2, PTH, PTGS2,
RBFOX3, HGF, HNRNPA2B1, PSMD9, MECOM, SMARCC1, CXCR4, BAP1, CBLIF, TNF, TP53, FSD1L, BCAR4, CD4, IFIH1, MYC, CCNA2, MAPK14, CRKL, BMP2, ISG20, IL12B, TMEM132D, EIF3K, FHIT,
HSD17B7, SULT1E1, CIITA, NUTM1, FSD1, MCL1, FOXP3, RAD51B, RUNX1, STAT5B, AURKB, GTF2I, RIGI, VEGFA, KMT2C, TMED7, HLA-DRB1, HRAS, CHRNE, HLA-DQA1, DNMT3B, NRAS, VIP, SLC3A2, IFNA2,
KIT, DAP3, STAT1, PIK3CB, ETS1, RYR2, CKAP4, SST, CD79A, MET, PPP3CA, MAP3K10, IL6, MIB1, ABL1, FOXO3, IFI27, IL1A, ULBP1, ICAM1, MIR27A, FST, TICAM2, TSLP, CCN1,
CD44, MSTO1, FLT4, CREBRF

Set: Thymoma
